Organism: Homo sapiens
Source: DISEASES (Jensen lab), knowledge channel; confidence from 1 to 5

Genes annotated directly (1):
- GLI3 (GLI family zinc finger 3): confidence 5, MedlinePlus

Term: Pallister-Hall syndrome
A syndrome that is characterized by hypothalamic hamartoma, pituitary dysfunction, central polydactyly, and visceral malformations and has material basis in autosomal dominant heterozygous mutation in the GLI3 gene on chromosome 7p14.
Identifier: DOID:9248
Synonyms: CAVE complex; Cerebroacrovisceral Early Lethality Complex; Hypothalamic Hamartoblastoma, Hypopituitarism, Imperforate Anus, and Postaxial Polydactyly; Hypothalamic Hamartoblastoma Syndrome; hypothalamic hamartoblastoma syndromes; PHS
Parent terms: is a autosomal dominant disease; is a polydactyly; is a syndrome; is a hamartoma; is a hypothalamic neoplasm; is a Multiple Abnormalities
